Transcription factor: CIC (capicua transcriptional repressor)
Species: Homo sapiens
Database: ChEA3, GTEx co-expression library
Content: the 300 genes whose expression follows the factor's most closely across GTEx samples

Co-expressed genes (300):
CRAMP1, MAPKBP1, TSC2, SCNN1D, SNAPC4, POMT1, CATSPER2, SUGP2, EDC4, SLX4, TDRD6, ARHGEF11, ATXN2L, FAM193A, GIGYF1, ZNF821, ACD, MC1R, DHX30, SETD1A, NISCH, EZHIP, FZR1, STK11IP, C16orf86,
SUPT5H, WDR90, AKAP8L, ZNF385C, WDR97, TLCD3B, PRRC2A, CEP164, CHTF18, LAS1L, MORN1, INTS1, MIR9-3HG, TRIM17, CCDC154, FAM153CP, CCDC180, PHC1, TEKTIP1, ZNF653, SBF1, PPP6R2, BRD8, NCAPH2, PIP5K1C,
KASH5, GRIK5, ZCCHC14, L3MBTL1, LRRC37B, ARHGAP33, MDC1, LMBR1L, BRD1, EP400, POLE, PIAS4, SFI1, DGCR8, ASIC3, IQCC, NDUFA6-DT, PHF1, HAUS5, LENG8, CEP131, USP42, SRRT, SF1, C1orf146,
CPSF1, RHOXF1, IGDCC3, ANAPC2, TDRKH, CMTR1, BRD2, RTEL1, CENPT, BRME1, SF3B2, RETREG2, STRC, OPRM1, OTUD3, HDAC6, PABPN1, SCAND3, ABCA17P, TSPYL2, IFT172, MATCAP1, CAPRIN2, PLD6, ZNF793,
INTS11, KCTD2, S100PBP, GGA1, SYCE1, SEC31B, FBRS, CDAN1, INPP5E, CELSR3, ZCWPW1, IFT122, CABIN1, BRAT1, CCAR2, PARP6, ZNF709, MAPK8IP3, PRPF8, RFX1, EXTL3-AS1, ERCC3, MAP3K12, CCDC171, CCDC183,
TAOK2, MADD, STK36, FAM153B, ZFHX2, PCP2, BTBD18, CYP51A1-AS1, STAG3, ABCB9, CSRNP2, TUBGCP6, MELTF-AS1, CFAP298, SIN3B, STRIP1, HPS4, DMRTC2, DOT1L, PCDHA9, ZNF596, GRID2, FUS, SZT2, SYNE1,
AMH, SYNGR4, PRKRIP1, MOV10L1, UPF1, PRR23A, SYCP2, SMG7, ZNF446, TSC1, RADIL, SPPL2B, STRADA, TOPAZ1, ZNF541, POLR1HASP, TSPYL6, SLC1A6, TRIM28, LETM2, RBMXL3, USP44, MEIOSIN, RNF17, SMC1B,
STK31, ANKRD36, TEX14, NEURL4, MEIOB, FAM135B, LRRC56, CROCCP3, PPIP5K1, PRDM9, HECTD4, POGZ, LINC00554, SPTAN1, ANKRD13B, PRR19, GRK4, NUP188, UPF3A, DRC5, ANHX, SYCP3, CFAP74, SRSF12, LINC02396,
NPAP1, ASZ1, MAJIN, PILRB, KDM1A, DDX25, MAGEC1, QRICH2, PIWIL2, ISYNA1, PTDSS2, DPEP3, ALMS1, GTF2F1, PLEKHG4, CTSF, SYCP1, DAB2IP, TSNAXIP1, PRAME, TEX15, DCAF4L2, WDR48, POMT2, TDRG1,
PASD1, PHF8, TEX101, ZFYVE28, TDRD5, MAGEC2, CSNK1G2, CABLES2, HEATR4, GPR137, SNRNP70, LRRC37A3, TCAM1P, SSX3, FMR1NB, CATSPERG, KPNA5, NR6A1, HDGFL2, LINC02125, TDRD12, DBF4B, TERB1, DAZL, CCDC172,
PCDHA2, PRRT2, TTC21A, MAGEA4, UBTD2, C5orf47, FBF1, TSSK3, DCAF4L1, BRICD5, RAD51AP2, STKLD1, LRCH4, FKBP6, PCBP3, CARMIL3, PNMA6E, CTCFL, ZNF711, MICAL3, MEPCE, LINC00533, CFAP99, PKD1, RAPGEF6,
KCTD19, CCDC57, ACTL8, DMRTB1, DNHD1, MAU2, MBD1, PHTF1, ZNF607, RNF40, RTL5, DMRT1, IQCN, CCDC183-AS1, ZNF177, MAGEB2, CCDC73, CNTROB, IP6K1, SYCE2, DPY19L2P2, PRKCZ-AS1, UBE2A, GNL1, MTCL2
